Organism: Homo sapiens
Source: Probes & Drugs

Targets (4):
- GLRA1 (glycine receptor alpha 1): inhibitor
- GLRA2 (glycine receptor alpha 2): inhibitor
- GLRA3 (glycine receptor alpha 3): inhibitor
- GLRB (glycine receptor beta): inhibitor

Compound: ginkgolide-C
